Organism: Bos taurus
Source: Gene Ontology annotations
Aspect: biological process
Evidence codes: IEA electronic annotation; IGI genetic interaction; ISS sequence or structural similarity

Genes annotated directly (5):
- NR1H4 (nuclear receptor subfamily 1 group H member 4): involved in, IEA
- S100B (S100 calcium binding protein B): involved in, IGI with UniProtKB:Q62151 PMID:24995813
- C1QTNF3 (C1q and TNF related 3): involved in, IEA
- SOCS5 (suppressor of cytokine signaling 5): involved in, IEA
- APOD (apolipoprotein D): involved in, ISS

GO term: negative regulation of monocyte chemotactic protein-1 production
Any process that stops, prevents, or reduces the frequency, rate, or extent of production of monocyte chemotactic protein-1.
Identifier: GO:0071638
Synonyms: negative regulation of CCL2 production; negative regulation of MCP-1 production
Parent terms: is a negative regulation of chemokine production; is a regulation of monocyte chemotactic protein-1 production
Regulates: negatively regulates monocyte chemotactic protein-1 production
